Organism: Schizosaccharomyces pombe
Source: Gene Ontology annotations
Aspect: molecular function
Evidence codes: IBA biological aspect of ancestor; IEA electronic annotation

Genes annotated directly (2):
- aga1 (glutamate N-acetyltransferase): enables, IBA; IEA
- arg6 (acetylglutamate synthase Arg6): enables, IEA; IBA

GO term: L-glutamate N-acetyltransferase activity, acting on acetyl-CoA as donor
Catalysis of the reaction: L-glutamate + acetyl-CoA = N-acetyl-L-glutamate + CoA + H+.
Identifier: GO:0004042
Synonyms: acetyl-CoA:L-glutamate N-acetyltransferase activity
Parent terms: is a L-amino-acid N-acetyltransferase activity
